Disease: vascular type Ehlers-Danlos syndrome
Species: Mus musculus
Database: Rat Genome Database disease ontology annotations
Description: An Ehlers-Danlos syndrome that has material basis in heterozygous mutation in the COL3A1 gene on chromosome 2q32 and that is characterized by the association of unexpected organ fragility (arterial/bowel/gravid uterine rupture) with inconstant physical features as thin, translucent skin, easy bruising and acrogeric traits.
Identifier: DOID:14756
Synonyms: AUTOSOMAL DOMINANT EHLERS-DANLOS SYNDROME, VASCULAR TYPE; autosomal dominant type IV Ehlers-Danlos syndrome; EDSVASC; Ehlers Danlos Syndrome, arterial type; Ehlers Danlos syndrome, Ecchymotic type; Ehlers Danlos syndrome, Sack Barabas type
Parent terms: is a autosomal dominant disease; is a Ehlers-Danlos Syndrome Type 4
Child terms with annotated genes: Polymicrogyria with or without Vascular-Type Ehlers-Danlos Syndrome (1)
Evidence codes: IAGP association of genotype and phenotype; ISO sequence orthology

Genes annotated directly (1):
- Col3a1 (collagen, type III, alpha 1): IAGP from MouseDO; ISO from OMIM; ISO from ClinVar PMID:11577371
